regulation of iron ion transport
Rattus norvegicus, Gene Ontology annotations

Any process that modulates the frequency, rate or extent of the directed movement of iron ions (Fe) into, out of or within a cell, or between cells, by means of some agent such as a transporter or pore.

Identifier: GO:0034756
Synonyms: regulation of Fe transport; regulation of iron transport
Parent terms: is a regulation of metal ion transport
Regulates: regulates iron ion transport
Child terms with annotated genes: negative regulation of iron ion transport (6); positive regulation of iron ion transport (4); regulation of iron ion transmembrane transport (8)
Aspect: biological process
Evidence codes: IBA biological aspect of ancestor; ISO sequence orthology

Genes annotated directly (2):
- Hfe (homeostatic iron regulator): involved in, IBA; ISO
- B2m (beta-2 microglobulin): involved in, ISO

Further genes annotated to more specific terms (9):
Atp7a, Hamp, Heph, Hsd3b2, Ifng, Iscu, Lcn2, Mir210, Nos1
